# nuclear-transcribed mRNA catabolic process, RNase MRP-dependent

Organism: Saccharomyces cerevisiae S288C
Source: Gene Ontology annotations
Aspect: biological process
Evidence codes: IBA biological aspect of ancestor; IDA direct assay

A minor MRP-dependent nuclear-transcribed mRNA degradation pathway that begins with an endonucleolytic cleavage to generate unprotected ends.

Genes annotated directly (9):
- POP4 (RNase P/RNase MRP complex subunit): involved in, IDA (has input CLB2) PMID:14729943
- RMP1 (Rmp1p): involved in, IDA (has input CLB2) PMID:14729943; IBA
- POP6 (ribonuclease P/MRP protein subunit POP6): involved in, IDA (has input CLB2) PMID:14729943
- POP5 (RNA-binding protein POP5): involved in, IDA (has input CLB2) PMID:14729943
- POP8 (ribonuclease P): involved in, IDA (has input CLB2) PMID:14729943; IBA
- POP1 (ribonuclease P/MRP protein subunit POP1): involved in, IDA (has input CLB2) PMID:14729943
- POP3 (Pop3p): involved in, IDA (has input CLB2) PMID:14729943
- POP7 (ribonuclease P/MRP protein subunit POP7): involved in, IDA (has input CLB2) PMID:14729943; IBA
- RPP1 (RNA-binding RNA processing protein RPP1): involved in, IDA (has input CLB2) PMID:14729943

Identifier: GO:0000294
Synonyms: nuclear mRNA catabolic process, endonucleolytic cleavage-dependent decay
Parent terms: is a nuclear-transcribed mRNA catabolic process
